# TDRD7

Organism: Homo sapiens
Source: Harmonizome dataset Pathway Commons Protein-Protein Interactions
Set type: interacting protein
Association: protein-protein associations from low-throughput or high-throughput protein-protein interaction data
Measurement: association by data aggregation

tudor domain containing 7. The protein encoded by this gene belongs to the Tudor family of proteins. This protein contains conserved Tudor domains and LOTUS domains. It is a component of RNA granules, which function in RNA processing. Mutations in this gene have been associated with cataract formation in mouse and human. Alternative splicing results in multiple transcript variants. [provided by RefSeq, Nov 2014] (NCBI Entrez Gene Database, 23424)

Genes (11):
TACC1, AURKA, GABPB1, CDK17, NRF1, CABLES1, ATXN2, UBC, CDKN2A, FRAT1, CKAP5

Link: http://www.ncbi.nlm.nih.gov/gene/23424
